Kinase: FES (FES proto-oncogene, tyrosine kinase)
Organism: Homo sapiens
Source: KEA3, PhosphoSitePlus 2021 library
Content: substrates from PhosphoSitePlus

Substrates (3):
- BCR (BCR activator of RhoGEF and GTPase)
- FES (FES proto-oncogene, tyrosine kinase)
- NSF (N-ethylmaleimide sensitive factor, vesicle fusing ATPase)
